PMC9151003-OMCL2022-5687238.pdf-11-SKIL SKIL
Homo sapiens, Enrichr library Rummagene transcription factors

Study: PMC9151003
Set type: gene sets mined from supplementary tables of open-access papers
Resource: https://rummagene.com/

Genes (31):
MAP3K7, PMEPA1, PPP1CA, RHOA, IFNGR2, FKBP1A, PPM1A, HDAC1, LTBP2, JUNB, HIPK2, ID1, KLF10, SERPINE1, FNTA, PPP1R15A, NCOR2, FURIN, LEFTY2, ENG, ID3, SKI, ID2, NOG, BMPR2,
RAB31, CDH1, CDKN1C, FKBP1C, CTNNB1, CDK9
